Organism: Homo sapiens
Source: ChEA3 tissue library, hematopoietic
Content: genes co-expressed with the factor in samples of this tissue

Co-expressed genes (300):
YWHAEP5 ATP5PBP5 RPL30P13 NRBF2P4 RP11-82O19.2 PM20D1 RPL6P8 TSEN34 ZFAND2B ZNF75BP CCNYL1 CATSPERQ BBS12 CTD-2381F24.1 TTI1 TBC1D29P SHQ1 SLC35B4 KRT10-AS1 SENP1 SNRPEP4 TPM3P2 RP11-326A19.5 USP37 NUDT16
C1DP1 RAP1BP3 INTS3 RAC1P5 RNF170 DDX10 RP5-1100H13.3 SMARCD1 PCTP RP11-147L13.7 RP11-380G5.3 NSA2 UGT2B27P PGM3 RP11-715I4.1 PRR5 RP11-101P17.14 ACTG1P4 ZNF837 SOCS5P3 RPL36AP21 EIF4A3 TOR2A ZNF696 CATSPERH
CCAR1 RBP5 UBE2G1 FKBP6 AC133644.3 WDR13 SLC15A2 CXADRP3 SGTA RP11-361F15.5 PP2D1 RPL35AP31 ASF1A REST MRPL47 FAH L3MBTL1 RCC1L GIT2 ZNF555 CTD-2160D9.1 SIDT2 UBE2E3 SPAG5 AC092570.3
PTGES3P3 QSER1 RP11-522B15.6 MEIG1 SPG11 PTGES3P1 ALDH3B1 RPL34P26 RP13-824C8.2 RP1-13D10.2 RPS23P9 H3P41 PSD RPL12P47 FMC1-LUC7L2 CERKL RAD52 ZNF552 SYNJ2BP-COX16 RP1-168P16.3 ECHDC3 ZNF75D STAG3L2 PROSER2 PCNX1
MC5R ENSA FMO11P FNTB TMEM87A NIPAL4 SCGB1A1 DGKE RP11-192C21.1 ZNF583 SNRNP200 CCDC160 YWHAE FLII AC006014.8 RPSAP4 SDHDP2 CNP CTD-2620I22.2 PMS2P9 PCNPP3 GALNT11 AC016831.6 ACTBP1 PPIH
NFKBIZ HECTD2 RP11-296O14.1 TTC31 NHEJ1 SNX15 RFNG YBX1P2 ABL1 AL513523.1 AL513523.2 MISO1 RPS7P8 ZNF439 ZBTB49 RPS2P32 IL5 CRYZ NCOR1P3 PANX1 RP11-1029M24.1 SUB1P1 SNRPB2 AGTPBP1 MRPL2P1
RDM1 RP11-475E11.9 MMS19 CHST11 NANP ABCA17P ERCC6L RP11-346C16.4 SPSB2 CEP63 MEF2A TPP2 OXNAD1 LKAAEAR1 RPL17P3 CLDN19 PMM2 RPL29P22 RP11-432N13.2 C1orf122 WAC CDC123 UGT1A7 DHX37 MEX3A
PRSS21 RP11-356I18.1 SEMA4D ZNF726 NAP1L5 SMCO4 WNT10A DDX10P2 ZNF263 CWC25 BANF2 MCTP2 AC004980.10 FAM197Y7 RPS3AP53 UGT2B15 RPL12P16 GNL3 STAT3 HIGD2A SNRPEP2 RPF2 MLIP POU6F2 TAF6L
IFT52 DOP1B SNX10 CTD-2325A15.3 MTCO2P2 AC159540.14 RP11-61F5.1 SNRPD2P1 PRR7 GSTK1 DNAJB11 STAG3 KIRREL3 AKR7A3 ASAP3 MAP3K4 ARGFXP1 CCDC18 PDXP PLEKHH3 RPL13P HMGN2P27 PUM1 RP3-399J4.2 MAU2
DNTTIP2 SYT8 PFN1P1 TAF1 PHLPP1 GOLGA5 IL27RA PA2G4P1 COX4I2 ANP32BP1 PATL2 AC004019.10 MRFAP1 LIX1L NDUFV2 PCDHB9 RP11-292B8.2 ARL14EPL SF3A1 CTA-242H14.1 EAF2 DUSP6 DNAJC17 RP11-136G2.1 RP11-369K16.1
LGALS7B KCNJ1 AC025263.3 FAM197Y2 RP11-562A8.1 RP5-972B16.2 AC005488.11 EHMT1 C21orf58 TMUB2 CKS2 COX6CP2 PHF8 AP000436.4 LDHAP3 PAWR TPM3 AREG RP11-434D2.9 TSLIG3A MAFK FAM197Y8 SPAG16 RP11-539D10.1 SPDYE2B
KCNK13 VPS13C HTR3B ATP11C RP11-618P13.1 SRPK1 OR6K1P SCGB3A1 TTLL10 CCDC142 PTRH2 NCLN ZNF750 RAP1B CHPT1 RPS4XP20 CHORDC1 SERPINI2 RP11-270C12.3 LRIG2 RP11-630I5.1 GAPDHP32 RP11-428G5.7 PRXL2C TRIM5

Transcription factor: SPDEF (SAM pointed domain containing ETS transcription factor)
